Organism: Homo sapiens
Source: Rat Genome Database disease ontology annotations
Evidence codes: EXP inferred from experiment

Genes annotated directly (1):
- GTF2I (general transcription factor IIi): EXP from CTD PMID:24974848

Disease: Thymic Epithelial Tumor
Identifier: DOID:9000048
Synonyms: Epithelial tumor of thymus; Thymoma, adult
Parent terms: is a Thymus Neoplasms; is a Glandular and Epithelial Neoplasms
